# Absent sternal ossification

Organism: Homo sapiens
Source: Human Phenotype Ontology gene annotations

Lack of formation of mineralized bony tissue of the sternum.

Genes with this phenotype in their diseases (5):
- SOX9 (SRY-box transcription factor 9): campomelic dysplasia (OMIM:114290)
- ORC6 (origin recognition complex subunit 6): Meier-Gorlin syndrome 3 (OMIM:613803)
- VAC14 (VAC14 component of PIKFYVE complex): Yunis-Varon syndrome (ORPHA:3472, frequent)
- FIG4 (FIG4 phosphoinositide 5-phosphatase): Yunis-Varon syndrome (OMIM:216340, 9/12); Yunis-Varon syndrome (ORPHA:3472, frequent)
- ORC1 (origin recognition complex subunit 1): Meier-Gorlin syndrome 1 (OMIM:224690)

Identifier: HP:0006628
Synonyms: Absent sternal mineralization; Lack of sternal ossification
Parent terms: is a Aplasia/Hypoplasia of the sternum; is a Abnormal sternal ossification
